GeneRIF Biological Term Annotations
Organism: Homo sapiens
Source: Harmonizome
Statements describing functions of genes distilled from biomedical publications

HIGD1A, OPA1 (protein1a)
CALCA, VEGFA (factormight)
ALOX15, ESR1, PRDM2 (densitybmd)
MICA, MICB, NOX5 (cellsbut)
TNFRSF8, TP53 (lymphomatoid)
KCNH2, KLF9, RBCK1 (lossofexpression)
FUT4, HSF1, SP1 (cellshsf1)
CRYAB, MDH1, NPPB, SLC25A10, SOD1 (malate)
IFNG, TLR1, TNF (reactional)
ABL1, PIK3CG, TCL1A (infectionsreview)
CFTR, FLT3, TIE1 (domain1)
HLA-B, HLA-DQA1, HLA-DQB1 (b3906)
APP, MAPT, SNCA, TARDBP (sclerosisparkinsonismdementia)
EP400, HDAC6, KAT5, MYC (tip60p400)
CASP3, CASP7, CASP9 (aminemodified)
CISH, SMARCA4 (proteinis)
DTNA, GSN, SUMO1 (apoptosisinduction)
AGT, EIF4EBP1, MTOR (factor4e)
TCF12, TCF3 (proteinsheb)
ATF1, CREBBP, CREM (proteincre)
IFNG, TNNT1 (office)
ERBB2, MAP2K1, PIN1, TFAP2A (protein2alpha)
JUN, TNFRSF8 (hodgkinredd)
ARF6, ASAP3 (fingerasap3)
HBB, SFTPB, ZAP70 (multi)
PTH2, PTH2R (tip39)
JUND, NOX4, TIMP1, TIMP2 (pressureoverloaded)
BDNF, SNCA (plasticityreview)
SRPK1, TOPBP1 (transcriptionreplication)
CCL2, CCL7 (protein3ccl7)
